# Pro-tumor type-2 pericyte, Blood, Head and neck squamous cell carcinoma

Organism: Homo sapiens
Source: CellMarker 2.0
Tissue: Blood
Condition: Head and neck squamous cell carcinoma

Marker genes (2):
- ACTA2 (actin alpha 2, smooth muscle): experiment (PMID 34921143)
- RGS5 (regulator of G protein signaling 5): experiment (PMID 34921143)

Papers: Investigating immune and non-immune cell interactions in head and neck tumors by single-cell RNA sequencing. Nature communications 2021 (PMID 34921143)
